Organism: Canis lupus familiaris
Source: Gene Ontology annotations
Aspect: molecular function
Evidence codes: IBA biological aspect of ancestor; IEA electronic annotation

Genes annotated directly (2):
- PLEKHA5 (pleckstrin homology domain containing A5): enables, IBA; IEA
- SESTD1 (SEC14 and spectrin domain containing 1): enables, IBA; IEA

Genes annotated directly: enables, IEA (9):
- JPH2 (junctophilin 2)
- SH3PXD2B (SH3 and PX domains 2B)
- RUBCNL (rubicon like autophagy enhancer)
- PLA2G4E (phospholipase A2 group IVE)
- VEPH1 (ventricular zone expressed PH domain containing 1)
- RS1 (retinoschisin 1)
- PHLDA3 (pleckstrin homology like domain family A member 3)
- LANCL2 (LanC like glutathione S-transferase 2)
- SAP30L (SAP30 like)

GO term: phosphatidylinositol-5-phosphate binding
Binding to phosphatidylinositol-5-phosphate, a derivative of phosphatidylinositol in which the inositol ring is phosphorylated at the 5' position.
Identifier: GO:0010314
Parent terms: is a anion binding; is a phosphatidylinositol phosphate binding
